Gene list: regulation of blood pressure
Species: Homo sapiens
Database: Harmonizome dataset GO Biological Process Annotations 2015
Description: Any process that modulates the force with which blood travels through the circulatory system. The process is controlled by a balance of processes that increase pressure and decrease pressure. (Gene Ontology, GO_0008217)
Link: http://amigo.geneontology.org/amigo/term/GO:0008217
Set type: biological process

Genes (130):
COL1A2, ACE2, P2RX4, AGTRAP, ADRB2, CNR1, NOS1, ACTA2, EPHX2, ABAT, SLC4A5, LEP, NCF2, ADRA1A, F11R, POMC, SGK1, ADH5, NISCH, CARTPT, NOS3, HBB, BBS4, NOS2, NPPB,
ENPEP, DDAH1, ACSM3, VEGFC, CACNA1C, LRP5, PTGS1, NPR3, SPX, SOD2, CRH, UTS2B, NPR1, AGT, NPPA, SCPEP1, NPY1R, RASL10B, ERAP2, OR51E2, REN, NCALD, RENBP, ADRB3, GSK3A,
GUCA2B, CD34, ATP1A1, DRD5, CHGA, ACVRL1, ACE, UTS2, ATP1A2, CORIN, OXT, EDN1, IER3, EDNRA, EDNRB, NPY, RPS6KA2, ECE1, BDKRB1, MC3R, ADRB1, TBXA2R, AGTR1, EDN2, KCNK6,
MKKS, PPARG, CYP11B2, HSD11B2, RNLS, GJA5, SERPINF2, CYBA, GCGR, QRFP, DRD2, PPARA, HRH3, BRS3, PTGS2, AGTR2, ADM2, UCN, NEDD4L, ERAP1, CACNA1B, ADORA1, RAMP2, SOD1, EDN3,
PRCP, MYH6, OXTR, ADIPOQ, AVPR1B, CYP11B1, GCH1, NPR2, TACR3, ID2, TACR1, AVPR2, DRD3, CYP4F2, AVPR1A, GUCY1A1, BMPR2, AVP, TAC1, UTS2R, NOX1, ADRA2B, TAC4, GNB3, FFAR3,
P2RX1, PLCB3, NPFF, HMOX1, MANF
